Kinase: IRAK2 (interleukin 1 receptor associated kinase 2)
Species: Homo sapiens
Database: KEA3, GTEx.coexp library
Content: genes co-expressed with the kinase across GTEx samples

Co-expressed genes (300):
ALKBH1, PTPN3, POPDC3, TOM1, NR2C2, PANX1, CLTCL1, LINC01996, AIMP2, TNNC2, PPP3CC, KBTBD2, SPRTN, TANK, KCNJ11, PUS7, SLC49A4, LIMS1, SLC15A4, FLII, ADRM1, GABPB1, CDV3, PPP6C, SPPL2A,
MYF6, AFG2B, USP13, STRN3, IP6K3, PGPEP1L, CTDNEP1, PLA2G15, NOP14, EGLN1, PSMD13, TMEM233, DNTTIP2, TRIM63, ZBTB43, TRIM54, BYSL, MAFA, CUL4A, PUS3, CHRNA1, DHX37, MRPS18A, IL15RA, P2RY2,
CHMP1B, ATF1, GNL2, PPP1R27, PSME4, GCLM, NFATC1, MYOZ1, RAF1, TICAM1, CDK11B, RAD23A, SMAP1, SRFBP1, NPLOC4, PRECSIT, LACTB, GLRX, BRD4, IDI2, ABLIM2, IGF2R, DEDD, MEMO1, B4GALT5,
BACH2, GBE1, HEXIM2, PSMD7, TBK1, B3GNT5, NOP9, ECPAS, STRIT1, ZNF267, KLHL40, SH2B2, SPTB, RELB, MYO18A, TBC1D15, MYO18B, SSH2, SMG1P3, PSMA1, KCNA7, TNIP1, ILRUN, CBFB, TEAD4,
TIMM29, AKIRIN2, RAI1-AS1, UFD1, NFATC3, PFKFB3, DDI2, PATL1, TTN, RASA4, WTAP, IPMK, DDX59, PSMD11, STAC3, MMAA, DHRS7, PRKAR2A, NLN, PRPF18, HUS1, PTCD1, RNF169, PNRC1, EEPD1,
NT5C3A, USP39, ZNF143, CLIP1, ASB12, ARRDC2, JSRP1, TFIP11, TRIM52-AS1, KDM7A, RBM15, RAB12, KLHL41, OSBPL11, PHTF2, USP38, USF3, LONRF3, NOP16, OPTN, MRPL14, RAPGEF1, EIF3C, STK40, PLA1A,
FHL3, YBX3, OBSCN, SNHG16, BRF2, UBAP1, MIOS, SMNDC1, TANGO6, SCN4A, HDGF, BEST3, IER5, DIAPH1, ZCCHC2, PSMA7, RYR1, NAF1, SLC16A10, RAB5IF, BCL2L13, FASTKD5, PSMD3, JPH1, KANSL2,
LSM12, CHRNB1, C8orf76, SMTNL2, SOD2, DPP9, ASB16, NEDD4, NAA50, WDR43, UCP3, DERL1, ENO3, SMG1P5, PGM1, KLHL8, NEB, IL12RB2, NEU3, CXCR6, TBX15, PRKCQ, SNORA31B, MIF4GD, PRRT3-AS1,
MKNK2, UBALD2, CMYA5, GNA13, CACNG1, RNF123, UBE2G1, ASB5, CYREN, ANKRD23, ITIH6, TMEM140, MYF5, ASB8, PDLIM1, PINX1, CACNG6, PVRIG, POLR3E, PROB1, ABCF1, RPUSD4, RPS6KA3, HJV, APBA3,
CEBPB, CKM, PYGM, PGAM5, TMEM11, KEAP1, CYLD, LINGO4, TAF12-DT, DDX54, MAP3K14, BIN1, PCBP1, THOC6, ASH1L-AS1, LBX1, MAFG, MARCHF5, GNL3L, SIX4, OXSR1, NOCT, RAPSN, MCPH1, TRAF6,
PCNT, IL6R, KPNA4, UBE2D1, KPNA1, MRLN, WHAMM, CHRND, EYA4, AGO2, EXOC8, KLHL30, EIF3J, PPDPFL, MYBPC1, COQ8A, MAPK12, ADSL, VTI1A, PRICKLE3, MAP2K3, FEM1A, PSMC1, UTP11, ABRAXAS2,
DUSP13B, TMOD4, NRIP1, TRDN, AMPD3, PRDM10, PSMD12, E2F6, UTP4, WDR74, TRIM72, SH3GLB1, BACH1, NUDT19, KCMF1, UBE2D3, TNFRSF10A, PLAA, RASA4B, DNASE1L1, UBQLN1, INTS12, EMC3, TPM3, USO1
